fucose binding
Sus scrofa, Gene Ontology annotations

Binding to fucose, the pentose 6-deoxygalactose.

Identifier: GO:0042806
Parent terms: is a monosaccharide binding
Aspect: molecular function
Evidence codes: IBA biological aspect of ancestor; IDA direct assay; IEA electronic annotation

Genes annotated directly (5):
- SELP (selectin P): enables, IEA
- ASGR2 (asialoglycoprotein receptor 2): enables, IBA
- ACR (acrosin): enables, IDA PMID:3162367
- CLEC17A (C-type lectin domain containing 17A): enables, IBA; IEA
- COLEC11 (collectin subfamily member 11): enables, IEA
